ZFP2 (Homo sapiens): relations recorded in curated interaction databases

ZFP2 interacts with BCDIN3D (IntAct/BioGRID) [PMID 25416956]; CEBPE (IntAct/BioGRID) [PMID 20211142]; DMWD (IntAct) [PMID 32814053]; ENOX2 (BioGRID) [PMID 32296183]; GOLGA2 (IntAct/BioGRID) [PMID 25416956]; HTT (IntAct) [PMID 32814053]; IPO8 (IntAct/BioGRID) [PMID 32296183]; KRT40 (IntAct/BioGRID) [PMID 25416956, 32296183]; LMNA (IntAct) [PMID 32814053]; MAP3K20 (IntAct/BioGRID) [PMID 25416956, 31515488, 32296183]; MTUS2 (IntAct/BioGRID) [PMID 25416956]; PICK1 (IntAct/BioGRID) [PMID 32296183]; PTPN12 (IntAct/BioGRID/HPRD) [PMID 15231748]; SPRED1 (IntAct) [PMID 32814053]; TRIM41 (IntAct/BioGRID) [PMID 25416956, 32296183]; TSC1 (IntAct) [PMID 32814053]; USP7 (BioGRID) [PMID 25925205]; ZDHHC17 (IntAct/BioGRID) [PMID 24705354]; ZNF71 (IntAct/BioGRID) [PMID 28514442, 33961781].